Set: GOBP_REGULATION_OF_MICROVILLUS_ORGANIZATION
Species: Mus musculus
Database: MSigDB 2026.2.Mm, GO biological process
Description: regulation of microvillus organization
Exact source: GO:0032530

Members (18):
Hnf4a, Twf2, Pls1, Prl2c2, Vil1, Cdhr2, Rap2a, Stk26, Rapgef2, Cdhr5, Rap1gap, Ezr, Podxl, Tnik, Rapgef6, Atp8b1, Ush1c, Fscn1
